Pathway: C-MYC pathway
Species: Rattus norvegicus
Database: NCI-Nature Pathway Interaction Database, Enrichment Map gene sets
Note: members projected from human orthologs

Genes (21):
Trrap, Axin1, Kat5, Pak2, Gsk3b, Kat2a, Actl6a, Ppp2ca, Zbtb17, Skp2, Ruvbl1, Cdkn2a, Max, Myc, Taf9, Pin1, Ppp2r5a, Pml, Supt7l, Ruvbl2, Hbp1
